MEGF10 (Homo sapiens): relations recorded in curated interaction databases

MEGF10 interacts with AARS2 (IntAct/HPRD) [PMID 12421765, 14681467]; ACTB (BioGRID) [PMID 17643423]; ALMS1 (IntAct/HPRD) [PMID 12421765, 14681467]; AP2M1 (IntAct/BioGRID/HPRD) [PMID 12421765, 17643423]; ARHGAP32 (IntAct/HPRD) [PMID 12421765, 14681467]; BAHD1 (IntAct/HPRD) [PMID 12421765, 14681467]; CADPS2 (IntAct/HPRD) [PMID 12421765, 14681467]; CEP57 (IntAct/HPRD) [PMID 12421765, 14681467]; CUL7 (IntAct/HPRD) [PMID 12421765, 14681467]; DHX16 (IntAct/BioGRID/HPRD) [PMID 12421765]; DSTN (HPRD) [PMID 12421765]; FYN (IntAct) [PMID 31413325]; GRB10 (IntAct/BioGRID/HPRD) [PMID 12421765]; GULP1 (BioGRID) [PMID 17643423]; HDAC4 (IntAct/HPRD) [PMID 12421765, 14681467]; HMGN2 (IntAct/BioGRID) [PMID 30021884]; HSPA12A (IntAct) [PMID 12421765, 14681467]; ITSN2 (IntAct/HPRD) [PMID 12421765, 14681467]; LDB3 (HPRD) [PMID 12421765]; MCF2L2 (IntAct/HPRD) [PMID 12421765, 14681467]; PKIG (HPRD) [PMID 12421765]; RACGAP1 (IntAct) [PMID 12421765, 14681467]; RANBP10 (IntAct/BioGRID/HPRD) [PMID 12421765]; RNF123 (BioGRID) [PMID 29676528]; SART3 (IntAct/HPRD) [PMID 12421765, 14681467].
MEGF10 interacts with SCAPER (IntAct/HPRD) [PMID 12421765, 14681467]; SHANK3 (IntAct/BioGRID) [PMID 21653829]; SHTN1 (IntAct) [PMID 12421765, 14681467]; SNRNP200 (IntAct/BioGRID/HPRD) [PMID 12421765]; SYK (BioGRID) [PMID 22993420]; TAOK2 (IntAct/HPRD) [PMID 12421765, 14681467]; TFAP2A (BioGRID) [PMID 17643423]; TFAP2B (BioGRID) [PMID 17643423]; TMEM132A (IntAct) [PMID 12421765, 14681467]; VIM (BioGRID) [PMID 17643423]; VWA8 (IntAct/HPRD) [PMID 12421765, 14681467]; ZNFX1 (IntAct) [PMID 12421765, 14681467].